# orthostatic

Organism: Homo sapiens
Source: Harmonizome dataset GeneRIF Biological Term Annotations
Set type: biological term
Association: gene-biological term associations from literature-supported statements describing functions of genes
Measurement: association by literature curation

Genes (14):
ACE ACE2 ADRB1 ADRB2 AGT AGTR1 DBH DCTN1 GAL GNAS GNB3 NEDD4L NOS3 SLC6A2
